Organism: Mus musculus
Source: miEAA, GO Annotations indirect mature

microRNAs (115):
- mmu-let-7b-5p
- mmu-miR-1187
- mmu-miR-1195
- mmu-miR-1197-3p
- mmu-miR-1198-5p
- mmu-miR-1199-5p
- mmu-miR-1224-5p
- mmu-miR-124-3p
- mmu-miR-1264-3p
- mmu-miR-129-5p
- mmu-miR-132-3p
- mmu-miR-133b-3p
- mmu-miR-136-5p
- mmu-miR-149-5p
- mmu-miR-15a-5p
- mmu-miR-17-5p
- mmu-miR-181a-5p
- mmu-miR-182-5p
- mmu-miR-186-5p
- mmu-miR-1896
- mmu-miR-190a-5p
- mmu-miR-1927
- mmu-miR-1933-5p
- mmu-miR-1954
- mmu-miR-1970
- mmu-miR-19b-3p
- mmu-miR-210-3p
- mmu-miR-216b-5p
- mmu-miR-223-3p
- mmu-miR-23a-3p
- mmu-miR-23b-3p
- mmu-miR-24-3p
- mmu-miR-26a-5p
- mmu-miR-28a-5p
- mmu-miR-297a-5p
- mmu-miR-298-5p
- mmu-miR-300-3p
- mmu-miR-302c-3p
- mmu-miR-3063-3p
- mmu-miR-3065-5p
- mmu-miR-3070-2-3p
- mmu-miR-3070-3p
- mmu-miR-3075-5p
- mmu-miR-3087-3p
- mmu-miR-3089-5p
- mmu-miR-30e-5p
- mmu-miR-324-3p
- mmu-miR-326-3p
- mmu-miR-327
- mmu-miR-329-3p
- mmu-miR-330-5p
- mmu-miR-335-3p
- mmu-miR-340-5p
- mmu-miR-342-3p
- mmu-miR-344-3p
- mmu-miR-344c-3p
- mmu-miR-345-3p
- mmu-miR-3473c
- mmu-miR-362-3p
- mmu-miR-362-5p
- mmu-miR-377-3p
- mmu-miR-425-5p
- mmu-miR-433-3p
- mmu-miR-448-3p
- mmu-miR-450b-5p
- mmu-miR-466a-5p
- mmu-miR-466d-5p
- mmu-miR-466e-5p
- mmu-miR-466f
- mmu-miR-466f-3p
- mmu-miR-466g
- mmu-miR-466h-5p
- mmu-miR-466i-3p
- mmu-miR-466i-5p
- mmu-miR-466j
- mmu-miR-466k
- mmu-miR-466l-5p
- mmu-miR-466m-3p
- mmu-miR-466m-5p
- mmu-miR-466n-5p
- mmu-miR-466o-3p
- mmu-miR-466p-5p
- mmu-miR-466q
- mmu-miR-467f
- mmu-miR-505-3p
- mmu-miR-5101
- mmu-miR-511-3p
- mmu-miR-511-5p
- mmu-miR-5114
- mmu-miR-5135
- mmu-miR-532-5p
- mmu-miR-539-5p
- mmu-miR-541-5p
- mmu-miR-599
- mmu-miR-6418-3p
- mmu-miR-665-3p
- mmu-miR-669c-3p
- mmu-miR-669h-3p
- mmu-miR-669i
- mmu-miR-669j
- mmu-miR-669k-3p
- mmu-miR-669m-5p
- mmu-miR-672-5p
- mmu-miR-686
- mmu-miR-692
- mmu-miR-6934-3p
- mmu-miR-694
- mmu-miR-706
- mmu-miR-709
- mmu-miR-743a-3p
- mmu-miR-743b-3p
- mmu-miR-758-3p
- mmu-miR-7b-5p
- mmu-miR-804
- mmu-miR-9-5p

microRNA set: regulation of RNA splicing (GO:0043484)
